Organism: Xenopus tropicalis
Source: Alliance of Genome Resources disease annotations
Evidence codes: IEA electronic annotation

Associated genes (1):
- atp2a2 (ATPase, Ca++ transporting, cardiac muscle, slow twitch 2): marker via orthology, IEA based on Atp2a2 (Rno)

Disease: euthyroid sick syndrome
Conditions of abnormal THYROID HORMONES release in patients with apparently normal THYROID GLAND during severe systemic illness, physical TRAUMA, and psychiatric disturbances. It can be caused by the loss of endogenous hypothalamic input or by exogenous drug effects. The most common abnormality results in low T3 THYROID HORMONE with progressive decrease in THYROXINE; (T4) and TSH. Elevated T4 with normal T3 may be seen in diseases in which THYROXINE-BINDING GLOBULIN synthesis and release are increased.
Identifier: DOID:2856
Synonyms: euthyroid sick syndromes; High T4 Syndrome; High T4 Syndromes; Low T3 and Low T4 Syndrome; Low T3 High T4 Syndrome; Low T3 Low T4 Syndrome
Parent terms: is a syndrome; is a thyroid gland disease
